Gene list: L-Isoleucine
Species: Homo sapiens
Database: Harmonizome dataset HMDB Metabolites of Enzymes
Description: The L-enantiomer of isoleucine. (Chemical Entities of Biological Interest Ontology, CHEBI_17191)
Link: http://www.hmdb.ca/metabolites/HMDB00172
Set type: metabolite
Association: protein-metabolite associations by manual literature curation
Measurement: association by literature curation

Genes (7):
- IL4I1 (interleukin 4 induced 1)
- SLC16A10 (solute carrier family 16 member 10)
- ACADSB (acyl-CoA dehydrogenase short/branched chain)
- BCAT2 (branched chain amino acid transaminase 2)
- BCAT1 (branched chain amino acid transaminase 1)
- IARS2 (isoleucyl-tRNA synthetase 2, mitochondrial)
- IARS1 (isoleucyl-tRNA synthetase 1)
